Organism: Homo sapiens
Source: Rat Genome Database disease ontology annotations
Evidence codes: IAGP association of genotype and phenotype

Genes annotated directly (1):
- LIPH (lipase H): IAGP from ClinVar; IAGP from OMIM; IAGP from ClinVar PMID:17333281; 2 more

Disease: hypotrichosis 7
A hypotrichosis that has material basis in a autosomal recessive mutation of the LIPH gene on chromosome 3q27.2.
Identifier: DOID:0110704
Synonyms: alopecia universalis congenita, Mari type; Hypotrichosis, Localized, Autosomal Recessive, 2; HYPT7; LAH2; LIPH-RELATED CONDITION; total hypotrichosis, Mari type
Parent terms: is a autosomal recessive disease; is a hypotrichosis; is a alopecia
